Organism: Macaca mulatta
Source: Gene Ontology annotations
Aspect: biological process
Evidence codes: IBA biological aspect of ancestor; IEA electronic annotation

Genes annotated directly (2):
- B2M (beta-2-microglobulin): involved in, IEA
- HFE: involved in, IBA; IEA

Further genes annotated to more specific terms (3):
- HAMP (hepcidin antimicrobial peptide)
- ISCU (iron-sulfur cluster assembly enzyme)
- HEPH (hephaestin)

GO term: regulation of iron ion transport
Any process that modulates the frequency, rate or extent of the directed movement of iron ions (Fe) into, out of or within a cell, or between cells, by means of some agent such as a transporter or pore.
Identifier: GO:0034756
Synonyms: regulation of Fe transport; regulation of iron transport
Parent terms: is a regulation of metal ion transport
Regulates: regulates iron ion transport
Child terms with annotated genes: negative regulation of iron ion transport (3); positive regulation of iron ion transport (1); regulation of iron ion transmembrane transport (3)
